Organism: Homo sapiens
Source: Enrichr library BioPlex 2017
Set type: proteins that physically interact with the named protein or belong to its complex
Resource: http://bioplex.hms.harvard.edu/

Genes (10):
HEXIM2, MACROH2A2, MECP2, POLL, RBM18, RPL18, RPL18A, SPACA9, SURF2, UIMC1

Gene set: MINA
